Organism: Homo sapiens
Source: miEAA, GO Annotations indirect mature

microRNAs (198):
hsa-miR-6816-5p, hsa-miR-6752-5p, hsa-miR-6766-5p, hsa-miR-2053, hsa-miR-5787, hsa-miR-4690-5p, hsa-miR-548n, hsa-miR-4469, hsa-miR-455-5p, hsa-miR-4751, hsa-miR-1470, hsa-miR-548h-3p, hsa-miR-7110-5p, hsa-miR-378e, hsa-miR-4438, hsa-miR-4649-5p, hsa-miR-7108-5p, hsa-miR-6845-3p, hsa-miR-5004-5p, hsa-miR-331-3p, hsa-miR-548t-5p, hsa-miR-548d-3p, hsa-miR-6742-5p, hsa-miR-3180, hsa-miR-885-5p,
hsa-miR-19b-3p, hsa-miR-4255, hsa-miR-128-2-5p, hsa-miR-4684-5p, hsa-miR-6846-5p, hsa-miR-6747-5p, hsa-miR-186-5p, hsa-miR-4514, hsa-miR-4731-5p, hsa-miR-21-5p, hsa-miR-744-5p, hsa-miR-3144-3p, hsa-miR-506-5p, hsa-miR-335-5p, hsa-miR-940, hsa-miR-378f, hsa-miR-19a-3p, hsa-miR-5089-3p, hsa-miR-7-1-3p, hsa-miR-624-3p, hsa-miR-153-5p, hsa-miR-6083, hsa-miR-150-3p, hsa-miR-548aq-3p, hsa-miR-527,
hsa-miR-6892-3p, hsa-miR-6507-5p, hsa-miR-4667-3p, hsa-miR-5586-3p, hsa-miR-891a-3p, hsa-miR-5006-3p, hsa-miR-4765, hsa-miR-378b, hsa-miR-378d, hsa-miR-223-3p, hsa-miR-128-1-5p, hsa-miR-2115-3p, hsa-miR-608, hsa-miR-548az-5p, hsa-miR-218-5p, hsa-miR-744-3p, hsa-miR-489-5p, hsa-miR-548x-3p, hsa-miR-637, hsa-miR-548ah-3p, hsa-miR-6877-5p, hsa-miR-411-5p, hsa-miR-7151-3p, hsa-miR-3162-3p, hsa-miR-548am-3p,
hsa-miR-3180-3p, hsa-miR-370-3p, hsa-miR-548bb-3p, hsa-miR-4282, hsa-miR-4775, hsa-miR-494-3p, hsa-miR-875-5p, hsa-miR-942-5p, hsa-miR-3675-5p, hsa-miR-6819-5p, hsa-miR-548aj-3p, hsa-miR-6808-5p, hsa-miR-590-3p, hsa-miR-1227-3p, hsa-miR-124-3p, hsa-miR-548l, hsa-miR-512-5p, hsa-miR-548ac, hsa-miR-1226-3p, hsa-miR-342-5p, hsa-miR-122b-5p, hsa-miR-520h, hsa-miR-6848-5p, hsa-miR-4787-5p, hsa-miR-6893-5p,
hsa-miR-6724-5p, hsa-miR-6729-5p, hsa-miR-5010-3p, hsa-miR-6756-5p, hsa-miR-6756-3p, hsa-miR-6773-5p, hsa-miR-183-3p, hsa-miR-1250-3p, hsa-miR-642a-5p, hsa-miR-607, hsa-miR-3973, hsa-miR-548ae-3p, hsa-miR-6086, hsa-miR-4755-5p, hsa-miR-548j-3p, hsa-miR-7-2-3p, hsa-miR-532-3p, hsa-miR-8062, hsa-miR-2276-5p, hsa-miR-4664-5p, hsa-miR-200a-3p, hsa-miR-142-3p, hsa-miR-422a, hsa-miR-101-3p, hsa-miR-7110-3p,
hsa-miR-4254, hsa-miR-6833-3p, hsa-miR-5196-3p, hsa-miR-296-5p, hsa-miR-3688-5p, hsa-miR-378a-3p, hsa-let-7c-5p, hsa-miR-34a-5p, hsa-miR-378i, hsa-miR-3614-3p, hsa-miR-1237-5p, hsa-miR-1224-5p, hsa-miR-197-3p, hsa-miR-4692, hsa-miR-214-3p, hsa-miR-4488, hsa-miR-6787-5p, hsa-miR-200a-5p, hsa-miR-4715-3p, hsa-miR-4735-5p, hsa-miR-221-3p, hsa-miR-595, hsa-miR-155-5p, hsa-miR-4697-5p, hsa-miR-5193,
hsa-miR-6749-3p, hsa-miR-181a-5p, hsa-miR-4768-5p, hsa-miR-6501-5p, hsa-miR-4474-3p, hsa-miR-4446-5p, hsa-miR-3149, hsa-miR-6737-5p, hsa-miR-548z, hsa-miR-3690, hsa-miR-4753-5p, hsa-let-7b-5p, hsa-miR-4423-5p, hsa-miR-92a-2-5p, hsa-miR-7849-3p, hsa-miR-6842-5p, hsa-miR-5088-3p, hsa-miR-378c, hsa-miR-421, hsa-miR-655-5p, hsa-miR-627-3p, hsa-miR-3163, hsa-miR-1908-5p, hsa-miR-3196, hsa-miR-375-3p,
hsa-miR-6817-3p, hsa-miR-6801-5p, hsa-miR-378h, hsa-miR-6882-5p, hsa-miR-7160-5p, hsa-miR-320a-3p, hsa-miR-518a-5p, hsa-miR-6873-3p, hsa-miR-6872-3p, hsa-miR-34b-5p, hsa-miR-6513-3p, hsa-miR-3654, hsa-miR-4505, hsa-miR-4651, hsa-miR-520g-3p, hsa-miR-6812-5p, hsa-miR-377-5p, hsa-miR-663a, hsa-miR-34a-3p, hsa-miR-2113, hsa-miR-3127-3p, hsa-miR-30a-5p, hsa-miR-34c-3p

microRNA set: endothelial tube morphogenesis (GO:0061154)
